Organism: Mus musculus
Source: CellMarker 2.0
Tissue: Left ventricle
Condition: normal

Marker genes (2):
- Hand1 (heart and neural crest derivatives expressed 1): experiment (PMID 31341279)
- Pln (phospholamban): experiment (PMID 31341279)

Cell type: Left ventricular cell, Left ventricle
Papers: Single-cell analysis of cardiogenesis reveals basis for organ-level developmental defects. Nature 2019 (PMID 31341279)
